Curated Gene Ontology annotations of one organism
Evidence codes: IDA direct assay

adhesion receptor-mediated virion attachment to host cell (biological process, GO:0098671)
- 38 (Receptor-recognizing protein gp38): involved in, IDA PMID:3302276

Organism: Enterobacteria phage K3
